Organism: Mus musculus
Source: Alliance of Genome Resources curated wild-type expression (part 1 of 3)
Aspect: anatomical structure

Genes expressed here (993):
- Acd (adrenocortical dysplasia): (TS19, RNA in situ) PMID:19660449
- Ackr1 (atypical chemokine receptor 1): (TS19, immunohistochemistry) PMID:11444905
- Ackr3: (TS17, RNA in situ) PMID:21246655
- Acly: (TS13, knock-in reporter) PMID:14662765
- Acp2: (TS19, RNA in situ) PMID:1506664
- Acsl4: (TS16, immunohistochemistry) PMID:10675551
- Adam11: (TS17, RNA in situ) PMID:12088751; (TS15, RNA in situ) PMID:12088751
- Adamts20: (TS19, RNA in situ) PMID:12925592; (TS15, RNA in situ) PMID:12925592; 1 more
- Adamts5: (TS17, RNA in situ) PMID:10464288
- Adcyap1r1 (adenylate cyclase activating polypeptide 1 receptor 1): (TS17, RNA in situ) PMID:8892388; (TS19, RNA in situ) PMID:9729410; 1 more
- Adgre1: (TS17, immunohistochemistry) PMID:15580571
- Adra2a: (TS19, RNA in situ) PMID:22266179; (TS15, RNA in situ) PMID:9415717
- Aff2: (TS17, RNA in situ) PMID:9467002
- Ago1: (TS19, RNA in situ) PMID:16036130
- Ago2: (TS19, RNA in situ) PMID:16036130
- Ago3: (TS19, RNA in situ) PMID:16036130
- Ago4: (TS19, RNA in situ) PMID:16036130
- Agpat1: (TS13, RNA in situ) PMID:18973680
- Ahnak: (TS14, immunohistochemistry) PMID:14516657; (TS16, immunohistochemistry) PMID:14516657; 1 more
- Aimp1: (TS18, RNA in situ) PMID:10878614; (TS14, RNA in situ) PMID:10878614; 2 more
- Akr1a1 (aldo-keto reductase family 1, member A1): (TS15, RNA in situ) PMID:10842086
- Akt1: (TS19, immunohistochemistry) PMID:16287854; (TS19, RNA in situ) PMID:9620559
- Akt3: (TS19, immunohistochemistry) PMID:16287854
- Alcam: (TS14, RNA in situ) PMID:22008794
- Alyref: (TS17, RNA in situ) PMID:20059953; (TS19, RNA in situ) PMID:20059953
- Ambp: (TS17, immunohistochemistry) PMID:12204273
- Amer1: (TS15, RNA in situ) PMID:20503382; (TS19, RNA in situ) PMID:20503382; 1 more
- Amer2: (TS17, RNA in situ) PMID:20503382; (TS15, RNA in situ) PMID:20503382; 1 more
- Amer3 (APC membrane recruitment 3): (TS19, RNA in situ) PMID:20503382; (TS17, RNA in situ) PMID:20503382; 1 more
- Ankmy2: (TS19, immunohistochemistry) PMID:25077969
- Ankrd6 (ankyrin repeat domain 6): (TS15, RNA in situ) PMID:20059953
- Ano3: (TS13, RNA in situ) PMID:19059364
- Ano6: (TS13, RNA in situ) PMID:19059364
- Ano8: (TS13, RNA in situ) PMID:19059364
- Anxa7: (TS13, immunohistochemistry) PMID:15819996
- Apc2: (TS18, RNA in situ) PMID:15018807
- Apela: (TS17, RNA in situ) PMID:20153842; (TS16, RNA in situ) PMID:20153842; 2 more
- Apln: (TS15, RNA in situ) PMID:17412318
- Apod: (TS17, RNA in situ) PMID:11744388
- Arf6: (TS19, immunohistochemistry) PMID:30674481
- Arhgap24: (TS15, RNA in situ) PMID:19268448
- Arhgef10: (TS15, RNA in situ) PMID:14508709
- Arid1a: (TS17, RNA in situ) PMID:11318604; (TS19, RNA in situ) PMID:11318604; 1 more
- Arl13b: (TS13, immunohistochemistry) PMID:32628936; (TS12, immunohistochemistry) PMID:32628936; 14 more
- Arl4a: (TS13, RNA in situ) PMID:22008794; (TS12, RNA in situ) PMID:22008794
- Arnt: (TS19, RNA in situ) PMID:12502753; (TS17, immunohistochemistry) PMID:8589438; 3 more
- Arnt2: (TS17, RNA in situ) PMID:12502753; (TS15, RNA in situ) PMID:12502753; 1 more
- Arx: (TS19, immunohistochemistry) PMID:34351410; (TS17, RNA in situ) PMID:17932502; 3 more
- Ascl1: (TS17, RNA in situ) PMID:17488627; (TS17, RNA in situ) PMID:20059953; 10 more
- Ate1 (arginyltransferase 1): (TS15, knock-in reporter) PMID:12098698
- Atoh1: (TS15, RNA in situ) PMID:20059953; (TS19, RNA in situ) PMID:20059953; 6 more
- Atoh8: (TS17, RNA in situ) PMID:25578518; (TS13, knock-in reporter) PMID:25578518
- Atp1a3: (TS15, RNA in situ) PMID:8203495; (TS17, RNA in situ) PMID:8203495
- Atp6v1b2: (TS17, RNA in situ) PMID:14720510
- Atrx (ATRX, chromatin remodeler): (TS19, RNA in situ) PMID:21672208
- Axin2: (TS18, RNA in situ) PMID:9554852; (TS15, RNA in situ) PMID:11809808; 3 more
- B3gat1: (TS18, immunohistochemistry) PMID:15749074
- Barhl1: (TS17, RNA in situ) PMID:20059953; (TS15, RNA in situ) PMID:20059953; 3 more
- Barhl2: (TS19, RNA in situ) PMID:14998930; (TS19, RNA in situ) PMID:20059953; 2 more
- Basp1: (TS19, RNA in situ) PMID:20059953; (TS15, RNA in situ) PMID:20059953; 1 more
- Bcat1: (TS18, RNA in situ) PMID:1340466
- Bcl2a1a: (TS19, RT-PCR) PMID:8952545
- Bcl2l1: (TS19, RT-PCR) PMID:8952545
- Bcl2l11: (TS17, western) PMID:23982205
- Bcor: (TS15, RNA in situ) PMID:17344103; (TS19, RNA in situ) PMID:17344103
- Bcs1l: (TS14, immunohistochemistry) PMID:17049929; (TS18, immunohistochemistry) PMID:17049929
- Bhlhe22: (TS16, RNA in situ) PMID:14643684; (TS14, RNA in situ) PMID:14643684; 1 more
- Bicc1: (TS13, immunohistochemistry) PMID:24594709
- Bin1: (TS17, immunohistochemistry) PMID:10036185
- Blk: (TS13, immunohistochemistry)
- Bmi1: (TS13, RNA in situ) PMID:25922517
- Bmp2: (TS14, RNA in situ) PMID:19393343; (TS13, RNA in situ) PMID:19393343
- Bmp7 (bone morphogenetic protein 7): (TS15, RNA in situ) PMID:19393343; (TS15, RNA in situ) PMID:10079236; 1 more
- Bmper: (TS15, knock-in reporter) PMID:18789316; (TS13, knock-in reporter) PMID:18789316; 2 more
- Bmpr1a: (TS13, RNA in situ) PMID:19393343; (TS15, RNA in situ) PMID:19393343; 2 more
- Bmpr1b: (TS15, RNA in situ) PMID:7750489; (TS15, RNA in situ) PMID:19393343; 3 more
- Bmpr2 (bone morphogenetic protein receptor type 2): (TS13, RNA in situ) PMID:9303341; (TS13, RNA in situ) PMID:19393343
- Boc: (TS17, RNA in situ) PMID:11891987; (TS17, RNA in situ) PMID:11782431; 6 more
- Bok: (TS15, RNA in situ) PMID:29775594
- Brca2: (TS19, RNA in situ) PMID:11207365; (TS17, RNA in situ) PMID:10942534
- Brd2: (TS14, immunohistochemistry) PMID:15063089; (TS16, immunohistochemistry) PMID:15063089; 1 more
- Brpf1: (TS15, knock-in reporter) PMID:24646517; (TS13, knock-in reporter) PMID:24646517; 1 more
- Btg1: (TS15, RNA in situ) PMID:20059953; (TS17, RNA in situ) PMID:20059953
- Btg2: (TS17, RNA in situ) PMID:15542835; (TS15, RNA in situ) PMID:15542835; 3 more
- Btrc: (TS17, RT-PCR) PMID:38280229
- Calca: (TS12, RNA in situ) PMID:22008794; (TS13, RNA in situ) PMID:22008794
- Camsap1 (calmodulin regulated spectrin-associated protein 1): (TS17, RNA in situ) PMID:36283405
- Capn2: (TS15, RNA in situ) PMID:18415939
- Carhsp1: (TS17, RNA in situ) PMID:20059953; (TS19, RNA in situ) PMID:20059953
- Carm1: (TS14, RNA in situ) PMID:11713257
- Casp3: (TS14, immunohistochemistry) PMID:18246078; (TS14, immunohistochemistry) PMID:28369449; 8 more
- Casz1: (TS15, knock-in reporter) PMID:25190801
- Cbs (cystathionine beta-synthase): (TS17, RNA in situ) PMID:12588964
- Cbx3: (TS15, knock-in reporter) PMID:17644066
- Ccdc134: (TS15, immunohistochemistry) PMID:29115376
- Ccdc198: (TS13, RNA in situ) PMID:17683524
- Ccnd1: (TS12, RNA in situ) PMID:9603423; (TS15, immunohistochemistry) PMID:18539113; 1 more
- Ccnd2: (TS13, RNA in situ) PMID:9603423; (TS13, RNA in situ) PMID:15155580; 2 more
- Ccnd3: (TS12, RNA in situ) PMID:9603423
- Cct2: (TS17, RNA in situ) PMID:24788519
- Cd34: (TS13, immunohistochemistry) PMID:9310481
- Cdc42: (TS17, RNA in situ) PMID:24788519
- Cdc45: (TS15, RNA in situ) PMID:10051334
- Cdh2: (TS16, immunohistochemistry) PMID:21549328; (TS16, immunohistochemistry) PMID:21922637; 3 more
- Cdh4: (TS19, immunohistochemistry) PMID:9224674
- Cdh6: (TS17, RNA in situ) PMID:9675053
- Cdkn1a: (TS16, western) PMID:18308300; (TS13, RNA in situ) PMID:7863329
- Cdkn1b: (TS15, immunohistochemistry) PMID:18539113; (TS17, immunohistochemistry) PMID:28340616; 1 more
- Cdkn1c: (TS17, immunohistochemistry) PMID:31634536; (TS17, immunohistochemistry) PMID:16899237
- Cdon: (TS15, RNA in situ) PMID:29139542; (TS15, RNA in situ) PMID:10974670; 4 more
- Cdx1: (TS17, immunohistochemistry) PMID:7900985; (TS13, RNA in situ) PMID:7900985; 2 more
- Cdx2: (TS15, immunohistochemistry) PMID:8573715; (TS15, immunohistochemistry) PMID:22457346; 2 more
- Cdx4: (TS13, RNA in situ) PMID:7902125; (TS13, immunohistochemistry) PMID:7902125; 1 more
- Celf3: (TS17, RNA in situ) PMID:33795231
- Celsr1 (cadherin, EGF LAG seven-pass G-type receptor 1): (TS14, RNA in situ) PMID:9858697; (TS15, RNA in situ) PMID:9858697; 1 more
- Celsr3: (TS15, RNA in situ) PMID:11677057
- Cep20: (TS17, knock-in reporter) PMID:33686659
- Cers2: (TS15, RNA in situ) PMID:20059953
- Cers5: (TS15, RNA in situ) PMID:20059953
- Cfl1: (TS17, RNA in situ) PMID:15649475; (TS17, immunohistochemistry) PMID:26718006
- Chat: (TS17, RNA in situ) PMID:16236524
- Chd7: (TS13, RNA in situ) PMID:18973680
- Chl1: (TS13, RNA in situ) PMID:22008794; (TS12, RNA in situ) PMID:22008794
- Chrd: (TS17, RNA in situ) PMID:10767089; (TS17, RNA in situ) PMID:10769235; 1 more
- Chst11: (TS16, RNA in situ) PMID:12351172
- Cited2 (Cbp/p300-interacting transactivator, with Glu/Asp-rich carboxy-terminal domain, 2): (TS17, RNA in situ) PMID:19598128
- Ckap2l: (TS17, immunohistochemistry) PMID:24260314
- Ckb: (TS13, RNA in situ) PMID:1668275
- Cntfr: (TS13, RNA in situ) PMID:8843390
- Cntn2: (TS19, immunohistochemistry) PMID:8978605; (TS17, immunohistochemistry) PMID:31634536
- Cobl: (TS17, knock-in reporter) PMID:14512015; (TS13, knock-in reporter) PMID:14512015; 1 more
- Col2a1: (TS17, RNA in situ) PMID:9755172; (TS15, RNA in situ) PMID:9119111
- Col5a1: (TS17, RNA in situ) PMID:17024418
- Commd1: (TS17, RNA in situ) PMID:17371845
- Coro1b: (TS19, immunohistochemistry) PMID:23562652
- Cpn1: (TS14, RNA in situ) PMID:22008794; (TS13, RNA in situ) PMID:17683524; 3 more
- Crabp1: (TS15, immunohistochemistry) PMID:2170099; (TS17, RNA in situ) PMID:9649553; 9 more
- Crabp2: (TS13, RNA in situ) PMID:1333403; (TS17, RNA in situ) PMID:1333403
- Cracd: (TS14, RNA in situ) PMID:31234534; (TS15, RNA in situ) PMID:31234534; 2 more
- Crb1: (TS17, RNA in situ) PMID:11744384
- Creb5: (TS19, RNA in situ) PMID:15509224
- Crebbp: (TS13, RNA in situ) PMID:10610021; (TS13, immunohistochemistry) PMID:10610021; 1 more
- Crim1: (TS18, RNA in situ) PMID:10642437; (TS19, RNA in situ) PMID:10642437
- Crip2: (TS17, immunohistochemistry) PMID:21601656
- Crk (Crk proto-oncogene, adaptor protein): (TS17, RNA in situ) PMID:32041892
- Crkl: (TS17, RNA in situ) PMID:32041892
- Crmp1 (collapsin response mediator protein 1): (TS17, RNA in situ) PMID:14720510
- Crtc2: (TS19, RNA in situ) PMID:20059953
- Csf1r: (TS17, RNA in situ) PMID:7669676; (TS17, immunohistochemistry) PMID:15580571
- Csk: (TS13, RNA in situ) PMID:8983085
- Csrp2: (TS14, RNA in situ) PMID:9815145
- Cst3 (cystatin C): (TS12, RNA in situ) PMID:14516662
- Ctbp1 (C-terminal binding protein 1): (TS19, RNA in situ) PMID:20059953
- Ctnna2: (TS16, immunohistochemistry) PMID:8174789
- Ctnnal1: (TS13, knock-in reporter) PMID:32258033
- Ctnnb1: (TS17, immunohistochemistry) PMID:19966784; (TS17, immunohistochemistry) PMID:16962386; 3 more
- Cul5: (TS15, knock-in reporter) PMID:30269386; (TS19, knock-in reporter) PMID:30269386
- Cxcr4: (TS13, RNA in situ) PMID:10479460
- Cyp11a1: (TS15, immunohistochemistry) PMID:14576192
- Dab2: (TS14, immunohistochemistry) PMID:18680569; (TS15, immunohistochemistry) PMID:18680569
- Dach1: (TS15, immunohistochemistry) PMID:11025202; (TS15, RNA in situ) PMID:10502109; 8 more
- Dach2: (TS17, RNA in situ) PMID:11287190; (TS19, RNA in situ) PMID:11287190; 1 more
- Dact2: (TS14, RNA in situ) PMID:16881060
- Dag1: (TS17, immunohistochemistry) PMID:17676646; (TS19, immunohistochemistry) PMID:17676646; 1 more
- Dbx1: (TS15, RNA in situ) PMID:16364285; (TS15, RNA in situ) PMID:8798145; 3 more
- Dbx2: (TS15, RNA in situ) PMID:8798145; (TS19, immunohistochemistry) PMID:12062039; 4 more
- Dcc: (TS19, RNA in situ) PMID:8570174
- Dclk1 (doublecortin-like kinase 1): (TS18, immunohistochemistry) PMID:17313568; (TS16, RNA in situ) PMID:17313568
- Dcx: (TS18, immunohistochemistry) PMID:17313568; (TS17, RT-PCR) PMID:21162077; 3 more
- Ddx3x: (TS19, northern) PMID:8948440
- Ddx6: (TS17, RNA in situ) PMID:15979417
- Dgcr2: (TS15, RNA in situ) PMID:9107688
- Dgcr6: (TS19, RNA in situ) PMID:9605865
- Dgkq: (TS17, immunohistochemistry) PMID:24079595
- Disp1: (TS14, RNA in situ) PMID:12372258; (TS17, RNA in situ) PMID:12372258; 1 more
- Dlc1: (TS16, RNA in situ) PMID:15710412
- Dlg1: (TS13, knock-in reporter) PMID:11238884
- Dll1: (TS13, RNA in situ) PMID:10879540; (TS13, RNA in situ) PMID:16061358; 5 more
- Dll3: (TS17, RNA in situ) PMID:33795231; (TS14, RNA in situ) PMID:10330372
- Dll4 (delta like canonical Notch ligand 4): (TS17, knock-in reporter) PMID:15923152
- Dmrt3: (TS17, RNA in situ) PMID:14516663
- Dnaaf2 (dynein, axonemal assembly factor 2): (TS13, RNA in situ) PMID:31107948; (TS15, RNA in situ) PMID:31107948
- Dnajb6: (TS15, knock-in reporter) PMID:19777589
- Dnd1: (TS15, RNA in situ) PMID:15902260
- Dnmt1: (TS13, RNA in situ) PMID:17931718
- Dpcd: (TS17, RT-PCR) PMID:38280229
- Drg1: (TS16, RNA in situ) PMID:1280421
- Dscam: (TS19, RNA in situ) PMID:9426258
- Dusp6: (TS17, RNA in situ) PMID:12128234; (TS19, RNA in situ) PMID:12128234
- Dvl2: (TS13, RNA in situ) PMID:8887313
- Dvl3: (TS17, RNA in situ) PMID:8922524
- Dync1i2: (TS19, RNA in situ) PMID:10049579; (TS17, RNA in situ) PMID:10049579
- Dytn: (TS17, RNA in situ) PMID:17233888
- E2f1: (TS17, RNA in situ) PMID:20059953; (TS19, RNA in situ) PMID:20059953; 1 more
- Ebf1: (TS17, RNA in situ) PMID:20059953
- Ebf2: (TS19, RNA in situ) PMID:20059953; (TS17, RNA in situ) PMID:20059953
- Ece2: (TS17, RNA in situ) PMID:10811845
- Ednrb: (TS17, knock-in reporter) PMID:12812796; (TS15, RNA in situ) PMID:9012511; 1 more
- Eea1: (TS15, immunohistochemistry) PMID:30111582
- Efna5: (TS14, RNA in situ) PMID:11089974; (TS13, RNA in situ) PMID:11089974
- Eftud2 (elongation factor Tu GTP binding domain containing 2): (TS17, RNA in situ) PMID:31276534; (TS15, RNA in situ) PMID:31276534
- Egln3: (TS13, immunohistochemistry) PMID:37509073
- Ehd1: (TS15, immunohistochemistry) PMID:26884322
- Ehd2 (EH-domain containing 2): (TS15, immunohistochemistry) PMID:26884322
- Ehd3: (TS15, immunohistochemistry) PMID:26884322
- Ehd4: (TS15, immunohistochemistry) PMID:26884322
- Elavl1: (TS17, RNA in situ) PMID:11103939
- Elavl2: (TS19, RNA in situ) PMID:20059953; (TS17, RNA in situ) PMID:20059953; 1 more
- Emid1: (TS17, RNA in situ) PMID:10322635
- Emilin2: (TS17, RNA in situ) PMID:14996434; (TS13, RNA in situ) PMID:14996434
- En1: (TS19, RNA in situ) PMID:12112475; (TS15, RNA in situ) PMID:2908202; 6 more
- En2: (TS15, immunohistochemistry) PMID:1680044; (TS14, immunohistochemistry) PMID:1680044
- Enpp2 (ectonucleotide pyrophosphatase/phosphodiesterase 2): (TS17, RNA in situ) PMID:17366625; (TS19, RNA in situ) PMID:17366625
- Ep300: (TS13, immunohistochemistry) PMID:10610021; (TS13, immunohistochemistry) PMID:19598128; 2 more
- Epas1: (TS13, immunohistochemistry) PMID:37509073
- Epb41l5: (TS13, immunohistochemistry) PMID:17507402
- Epha4: (TS15, RNA in situ) PMID:11403717
- Epha5: (TS15, RNA in situ) PMID:9221918
- Epha7: (TS14, RT-PCR) PMID:11089974; (TS14, immunohistochemistry) PMID:11089974; 3 more
- Ephb2: (TS18, immunohistochemistry) PMID:8134103; (TS15, RNA in situ) PMID:11403717; 2 more
- Erbb3: (TS15, RNA in situ) PMID:25038043
- Esrra: (TS17, RNA in situ) PMID:9256346
- Ess2: (TS19, RNA in situ) PMID:9499415
- Esyt2: (TS17, knock-in reporter) PMID:25486202
- Ets1: (TS13, RNA in situ) PMID:9130605
- Ets2 (Ets proto-oncogene 2, transcription factor): (TS19, RNA in situ) PMID:12128217; (TS13, RNA in situ) PMID:12128217; 2 more
- Evx1 (even-skipped homeobox 1): (TS19, RNA in situ) PMID:15509224; (TS18, RNA in situ) PMID:7669696; 1 more
- Eya2: (TS19, RNA in situ) PMID:20059953; (TS17, knock-in reporter) PMID:33715274
- Ezh2: (TS19, RNA in situ) PMID:15520282
- F3: (TS13, immunohistochemistry) PMID:8686734
- Fabp7 (fatty acid binding protein 7, brain): (TS17, RNA in situ) PMID:7956838; (TS13, RNA in situ) PMID:18973680; 2 more
- Fam181a: (TS19, RNA in situ) PMID:26407640; (TS17, RNA in situ) PMID:26407640; 4 more
- Fam181b: (TS14, RNA in situ) PMID:26407640
- Fasl: (TS17, western) PMID:23982205
- Fat1: (TS19, RNA in situ) PMID:10741417; (TS17, RNA in situ) PMID:10741417
- Fbln1: (TS13, knock-in reporter) PMID:18538758; (TS14, knock-in reporter) PMID:18538758
- Fbxw4: (TS17, RT-PCR) PMID:38280229
- Fbxw7as1: (TS15, immunohistochemistry) PMID:16293765
- Ferd3l: (TS15, RNA in situ) PMID:12217327
- Fgf10: (TS13, RNA in situ) PMID:14623822
- Fgf12: (TS17, RNA in situ) PMID:9232594
- Fgf13: (TS17, RNA in situ) PMID:9232594
- Fgf15: (TS16, RNA in situ) PMID:15081372; (TS13, RNA in situ) PMID:15081372
- Fgf17 (fibroblast growth factor 17): (TS17, RNA in situ) PMID:9651520; (TS17, RNA in situ) PMID:10769235
- Fgf18 (fibroblast growth factor 18): (TS15, RNA in situ) PMID:31290205
- Fgf3: (TS12, RNA in situ) PMID:19619645
- Fgf8: (TS17, RNA in situ) PMID:9651520; (TS17, RNA in situ) PMID:9415428; 3 more
- Fgfbp1: (TS16, immunohistochemistry) PMID:11819092
- Fgfbp3: (TS13, RNA in situ) PMID:18973680
- Fgfr1: (TS13, RNA in situ) PMID:1321062
- Fgfr2: (TS19, RNA in situ) PMID:22572615; (TS13, RNA in situ) PMID:18973680; 1 more
- Fgfr4 (fibroblast growth factor receptor 4): (TS13, RNA in situ) PMID:1723680
- Fgfrl1: (TS17, RNA in situ) PMID:19383940
- Fgr (FGR proto-oncogene, Src family tyrosine kinase): (TS13, immunohistochemistry)
- Fhod3 (formin homology 2 domain containing 3): (TS15, knock-in reporter) PMID:23213483; (TS13, knock-in reporter) PMID:23213483
- Fjx1: (TS13, RNA in situ) PMID:18973680
- Fkbp3: (TS17, RNA in situ) PMID:15908283
- Fktn: (TS19, RNA in situ) PMID:12408965
- Flcn: (TS15, RNA in situ) PMID:19850877
- Fn1: (TS13, immunohistochemistry) PMID:8306876; (TS19, immunohistochemistry) PMID:26845241; 3 more
- Foxa1 (forkhead box A1): (TS17, immunohistochemistry) PMID:15567715; (TS17, RNA in situ) PMID:9415428
- Foxa2: (TS19, RNA in situ) PMID:15899870; (TS13, immunohistochemistry) PMID:39251590; 18 more
- Foxb1: (TS13, RNA in situ) PMID:8306889; (TS13, RNA in situ) PMID:9118797; 1 more
- Foxc1: (TS17, RNA in situ) PMID:20059953; (TS13, RNA in situ) PMID:8375339; 1 more
- Foxd3: (TS15, RNA in situ) PMID:9767163; (TS17, RNA in situ) PMID:9767163
- Foxf1: (TS18, RNA in situ) PMID:17962963; (TS14, RNA in situ) PMID:17962963
- Foxg1: (TS13, knock-in reporter) PMID:7605629
- Foxj3: (TS19, RNA in situ) PMID:15366017; (TS17, RNA in situ) PMID:15366017
- Foxl2: (TS15, immunohistochemistry) PMID:26134413
- Foxn4: (TS16, RNA in situ) PMID:11520680; (TS17, RNA in situ) PMID:11520680
- Foxo3: (TS14, immunohistochemistry) PMID:23982205
- Frat2: (TS13, RNA in situ) PMID:18973680
- Frs2: (TS19, RNA in situ) PMID:11335123; (TS18, RNA in situ) PMID:11335123; 1 more
- Frs3 (fibroblast growth factor receptor substrate 3): (TS17, RNA in situ) PMID:11335123; (TS18, RNA in situ) PMID:11335123; 1 more
- Frzb: (TS15, RNA in situ) PMID:9178261
- Fscn1: (TS17, RNA in situ) PMID:15465486; (TS15, RNA in situ) PMID:15465486
- Fut4: (TS15, immunohistochemistry) PMID:6113181
- Fuz: (TS15, RNA in situ) PMID:21840926
- Fyn: (TS13, immunohistochemistry)
- Fzd1: (TS13, RNA in situ) PMID:10559494
- Fzd10 (frizzled class receptor 10): (TS15, RNA in situ) PMID:19056517; (TS15, RNA in situ) PMID:35831952; 4 more
- Fzd3: (TS15, RNA in situ) PMID:10559494; (TS15, RNA in situ) PMID:35831952; 8 more
- Fzd5: (TS17, RNA in situ) PMID:35831952
- Fzd6: (TS19, RNA in situ) PMID:35831952; (TS17, RNA in situ) PMID:35831952; 1 more
- Fzd7: (TS13, RNA in situ) PMID:10559494; (TS17, RNA in situ) PMID:35831952; 6 more
- Fzd8: (TS19, RNA in situ) PMID:35831952; (TS19, RNA in situ) PMID:18364260; 3 more
- Fzd9: (TS14, RNA in situ) PMID:10559494; (TS13, RNA in situ) PMID:10559494; 6 more
- Gadd45a: (TS14, RNA in situ) PMID:21843656
- Gadd45g: (TS15, RNA in situ) PMID:21843656; (TS17, RNA in situ) PMID:21843656
- Gas1: (TS17, immunohistochemistry) PMID:21664576; (TS17, RNA in situ) PMID:29139542; 5 more
- Gata2: (TS19, RNA in situ) PMID:12112475; (TS17, RNA in situ) PMID:12112475
- Gata3: (TS19, RNA in situ) PMID:12112475; (TS17, RNA in situ) PMID:12112475; 1 more
- Gbx1: (TS17, RNA in situ) PMID:12799077; (TS17, RNA in situ) PMID:14745958
- Gbx2: (TS15, RNA in situ) PMID:20059953; (TS15, RNA in situ) PMID:8601031; 6 more
- Gdf11: (TS13, RNA in situ) PMID:38559809; (TS15, RNA in situ) PMID:38559809
- Gen1 (GEN1, Holliday junction 5' flap endonuclease): (TS17, RNA in situ) PMID:29483821
- Ghitm: (TS13, RNA in situ) PMID:18973680
- Gja1: (TS13, RNA in situ) PMID:9144923
- Gjc1: (TS15, knock-in reporter) PMID:10903175
- Glcci1: (TS19, RNA in situ) PMID:15511637
- Gldc: (TS15, RNA in situ) PMID:25736695; (TS17, RNA in situ) PMID:25736695; 1 more
- Gli1: (TS15, RNA in situ) PMID:12812795; (TS15, RNA in situ) PMID:9118802; 12 more
- Gli2: (TS17, RNA in situ) PMID:11748151; (TS16, RNA in situ) PMID:9636069; 7 more
- Gli3: (TS13, RNA in situ) PMID:9118802; (TS17, RNA in situ) PMID:20059953; 6 more
- Glis2: (TS15, RNA in situ) PMID:11262234
- Glis3: (TS16, RNA in situ) PMID:14500813; (TS14, RNA in situ) PMID:14500813
- Gmnn: (TS13, RNA in situ) PMID:22335560
- Gmpr: (TS17, RNA in situ) PMID:21795538
- Gnas: (TS17, RNA in situ) PMID:32392211
- Gnb1: (TS14, knock-in reporter) PMID:20186915
- Golga5: (TS19, RNA in situ) PMID:28509431; (TS17, RNA in situ) PMID:28509431
- Gpr161: (TS17, RNA in situ) PMID:23332756; (TS13, RNA in situ) PMID:23332756; 2 more
- Gpx1: (TS19, RNA in situ) PMID:15789223
- Gpx2: (TS13, RNA in situ) PMID:21323725; (TS15, RNA in situ) PMID:21323725
- Gpx4: (TS13, RNA in situ) PMID:16684775
- Grb10: (TS17, RNA in situ) PMID:24788519
- Grem2: (TS17, RNA in situ) PMID:21795538
- Grk2: (TS15, RNA in situ) PMID:11044616
- Gsg1l: (TS17, RNA in situ) PMID:21795538
- Gsx1: (TS17, RNA in situ) PMID:8589431; (TS19, RNA in situ) PMID:8589431
- Gsx2: (TS16, RNA in situ) PMID:7619729
- Gtf2i: (TS14, immunohistochemistry) PMID:20642858
- Gtf2ird1: (TS17, RNA in situ) PMID:10861001; (TS17, immunohistochemistry) PMID:12971990; 6 more
- H13: (TS15, RNA in situ) PMID:24063864
- H2ax: (TS17, immunohistochemistry) PMID:27798842
- Hacd1: (TS19, RNA in situ) PMID:10644438
- Hap1: (TS17, RNA in situ) PMID:10713390
- Hck: (TS13, immunohistochemistry)
- Hdac1: (TS19, RNA in situ) PMID:20979029
- Hdac5: (TS19, RNA in situ) PMID:20059953
- Hdac9: (TS17, RNA in situ) PMID:11390982
- Hectd1: (TS19, knock-in reporter) PMID:17442300
- Hes1: (TS19, RNA in situ) PMID:12370315; (TS17, RNA in situ) PMID:19609448; 4 more
- Hes3: (TS19, RNA in situ) PMID:20059953; (TS15, RNA in situ) PMID:20059953; 2 more
- Hes5: (TS17, RNA in situ) PMID:20059953; (TS15, RNA in situ) PMID:18445292; 9 more
- Hes6: (TS19, RNA in situ) PMID:11044617; (TS19, RNA in situ) PMID:20059953; 6 more
- Hexim1: (TS17, RNA in situ) PMID:15172687
- Hey1: (TS15, RNA in situ) PMID:10403790
- Heyl (hairy/enhancer-of-split related with YRPW motif-like): (TS17, RNA in situ) PMID:33795231
- Hhip: (TS13, RNA in situ) PMID:10050855; (TS17, RNA in situ) PMID:10050855
- Hif1a: (TS13, immunohistochemistry) PMID:37509073
- Hipk2: (TS15, RNA in situ) PMID:16537918
- Hivep1 (human immunodeficiency virus type I enhancer binding protein 1): (TS15, RNA in situ) PMID:10825206; (TS13, RNA in situ) PMID:10825206
- Hmg20b: (TS19, RNA in situ) PMID:11207365
- Hmgb1: (TS15, RNA in situ) PMID:8180479
- Hmgb2: (TS19, RNA in situ) PMID:20059953; (TS17, RNA in situ) PMID:20059953; 1 more
- Hmgcr: (TS19, RNA in situ) PMID:12829805
- Hmgcs1: (TS19, RNA in situ) PMID:20059953; (TS17, RNA in situ) PMID:20059953
- Hmgn1: (TS17, immunohistochemistry) PMID:16382150
- Hmgn2: (TS15, RNA in situ) PMID:20059953; (TS19, RNA in situ) PMID:20059953; 1 more

Structure: neural tube
Identifier: EMAPA:16164
Parent terms: part of future spinal cord
Child terms with annotated genes: neural tube floor plate (156); neural tube lateral wall (363); neural lumen (2); neural tube roof plate (79); tail neural tube (62)
